# sperm-egg recognition

Organism: Danio rerio
Source: ZFIN single-gene phenotypes, by affected structure or process
Aspect: biological process

The initial contact step made between the sperm plasma membrane and outer layer of the egg during fertilization.

Genes whose perturbation gives this phenotype (1):
- bncr (bouncer): (disrupted) bncr<vbc1/vbc1> (AB/TL) ZDB-PUB-180908-2

Identifier: GO:0035036
Parent terms: is a cell-cell recognition; part of single fertilization
